Bilateral Renal Hypoplasia
Homo sapiens, Harmonizome dataset DisGeNET Gene-Disease Associations

Link: https://www.disgenet.org/browser/0/1/0/C0431692
Set type: disease
Association: gene-disease associations curated from genetic association studies
Measurement: genetic association by data aggregation from genome-wide association and other genetic association studies

Genes (8):
- CENPF (centromere protein F)
- PUF60 (poly(U) binding splicing factor 60)
- SIX1 (SIX homeobox 1)
- ATRX (ATRX chromatin remodeler)
- BCL2 (BCL2 apoptosis regulator)
- SALL1 (spalt like transcription factor 1)
- PBX1 (PBX homeobox 1)
- PAX2 (paired box 2)
